Organism: Homo sapiens
Source: MSigDB 2026.2.Hs, GO biological process

Members (13):
- GRWD1 (glutamate rich WD repeat containing 1)
- SUPT16H (SPT16 homolog, facilitates chromatin remodeling subunit)
- ATAD2B (ATPase family AAA domain containing 2B)
- TNP1 (transition protein 1)
- H2BC1 (H2B clustered histone 1)
- SET (SET nuclear proto-oncogene)
- H2AC25 (H2A clustered histone 25)
- NFE2 (nuclear factor, erythroid 2)
- HMGA1 (high mobility group AT-hook 1)
- MPO (myeloperoxidase)
- SMARCE1 (SWI/SNF related BAF chromatin remodeling complex subunit E1)
- SSRP1 (structure specific recognition protein 1)
- ATAD2 (ATPase family AAA domain containing 2)

Gene set: GOBP_NUCLEOSOME_DISASSEMBLY
nucleosome disassembly
Exact source: GO:0006337
